Organism: Homo sapiens
Source: Enrichr library Rummagene signatures
Set type: gene sets mined from supplementary tables of open-access papers
Resource: https://rummagene.com/

Labelled up (318):
ABCB1 ABCG2 ABHD4 ABL1 ADGRF5 ADIPOR2 AFF1 AKT1S1 ALDH4A1 ANAPC16 ANKRD40 ARFGAP3 ARHGEF10 ARHGEF15 ATF4 ATL3 ATOH8 ATP11A ATXN1L AUTS2 B4GALT2 BACE2 BAG3 BBX BCAM
BCL2 BNIP2 BRI3 BRMS1 BST2 C2CD2 CAVIN1 CBFB CCDC102A CCDC69 CCDC90B CCND3 CD59 CDA CDK2AP2 CEP104 CERS1 CFLAR CGNL1 CHDH CMTM6 CREBBP CSF1 CSF2RB CSNK1G2
CTBP2 CTDSP2 CYB5R3 DCAF12 DCAF7 DFFA DIPK2B DLL1 DOCK9 DPP9 DVL1 DVL1P1 EBF1 EFNB1 EGLN1 EHD4 ELK4 EMC10 ENG EPAS1 EPHX1 ERGIC1 ETS1 EVC2 FAM120A
FCGRT FEM1A FGD5 FGFRL1 FLT4 FNDC3B FOXC1 FOXF2 FOXN3 FOXO4 FTL GARRE1 GAS2L1 GATA2 GATAD2A GBP1 GBP2 GBP3 GDF11 GIMAP4 GIMAP6 GIMAP8 GLIS2 GNA12 GNAI2
GNG11 GPT2 HDGF HEBP2 HNRNPUL1 HSD3B7 HSPA12B HVCN1 ID3 IFI27 IFI27L1 IFI27L2 IFITM2 IFITM3 IGF1R IHO1 IL6R INPP5K IRAK1 IRF2BP2 ITGA10 ITGB5 ITM2A ITPRIPL2 KCTD11
KIAA0040 KIF1C KIF5B KLF15 KLF6 KLHL21 KMT5A KTN1 LMO2 LRATD2 LRP5 MAMDC4 MAP4 MAP4K4 MAPK4 MAPKAPK2 MARCHF8 MAVS MAZ MBD3 MCL1 MCRIP1 MED13 MEPCE MEX3C
MFSD2A MGLL MID1 MKNK2 MLEC MLLT1 MOB3A MOB3B MOB3C MORC4 MSX1 MT-ATP6 MT-ATP8 MT-CO1 MT-CO2 MT-CYB MT-ND1 MT-ND2 MT-ND3 MT-ND4 MT-ND4L MT-ND5 MT-ND6 MTA2 MTCL2
MTSS2 MXD4 MXI1 MYORG NACC2 NATD1 NECTIN2 NEDD4 NEK7 NES NFATC3 NFKB2 NFYA NHERF2 NIBAN2 NOTCH1 NPRL3 NT5DC2 NXN OAF OCLN OTUD7B PABPC4L PAK4 PALLD
PALMD PAPSS2 PAX8 PCBD1 PEA15 PEAR1 PELI2 PHF10 PHF21A PKN1 PLIN4 PLOD1 POLR3H POU3F3 PPM1F PPP1R15B PPP2R5A PRKD2 PTPN14 PTPRB PXDC1 RAMP2 RAPGEF1 RBM38 RDH10
REPIN1 REST RFTN2 RILPL2 RNF114 ROBO4 RPL18A RPL28 RPL39 RPLP1 RPS16 RPS19 RPS27 RPS6 RXRA SAMD4B SASH1 SCRIB SELENON SGMS1 SHC1 SHE SHKBP1 SLC30A1 SLC35F6
SLC3A2 SLC4A2 SMG5 SMO SPECC1L SPEN SQOR SQSTM1 ST6GAL1 ST6GALNAC3 ST6GALNAC6 STARD3 STOM SWAP70 SYDE1 SYNE2 SZRD1 TAL1 TCAP TCF7L1 TENT5A TFE3 TGFBR2 TLCD2 TMEM123
TMEM204 TMOD3 TNFAIP8 TNFRSF1A TNFSF10 TNFSF12 TNFSF12-TNFSF13 TNIP2 TP53INP1 TPT1 TPT1P8 TRIM41 TRIM56 TRIM8 TSPAN14 TTC23 UBALD2 UBTD1 UBXN2A USHBP1 USP6NL VASH1 VPS37B VSIR VSTM4
WDR45B WNK1 WSCD1 XPNPEP3 YKT6 ZC3HAV1 ZCCHC14 ZFTRAF1 ZIC2 ZIC3 ZIC5 ZNF142 ZNF24 ZNF319 ZNF358 ZNF423 ZNF516 ZNF768

Gene set: PMC10055287-media-6.xlsx-intersection Genes up-FOXJ1
Study: PMC10055287
